# protein import into mitochondrial intermembrane space

Organism: Gallus gallus
Source: Gene Ontology annotations
Aspect: biological process
Evidence codes: IBA biological aspect of ancestor; IEA electronic annotation

The import of proteins from the cytosol across the outer mitochondrial membrane into the intermembrane space.

Genes annotated directly (4):
- CHCHD4 (coiled-coil-helix-coiled-coil-helix domain containing 4): involved in, IEA; IBA
- HSPD1 (heat shock protein family D (Hsp60) member 1): involved in, IBA
- CCS (copper chaperone for superoxide dismutase): involved in, IEA
- AIFM1 (apoptosis inducing factor, mitochondria associated 1): involved in, IEA

Further genes annotated to more specific terms (1):
GFER

Identifier: GO:0045041
Synonyms: mitochondrial intermembrane space protein import; protein import into mitochondrial IMS; protein transport into mitochondrial IMS; protein transport into mitochondrial intermembrane space
Parent terms: is a mitochondrial protein import pathway
Child terms with annotated genes: protein import into the intermembrane space via the disulfide relay system (2)
